Mouse 70 Sst
Mus musculus, Enrichr library Allen Brain Atlas 10x scRNA 2021

Set type: marker genes of a cell type
Resource: https://portal.brain-map.org/

Up-regulated or higher (57):
Ube2d1, Lamtor4, B230217C12Rik, Fnip2, Fkbp3, Gm14326, Fat1, Lrrtm1, BC030500, Ifitm10, Gclm, Hcfc1r1, 4632415L05Rik, Nicn1, Barx2, Glce, Ap4s1, Cited2, Podxl2, Ccdc136, Tbl1x, Gxylt2, Ccdc92, Shroom2, Ntan1,
Sh3kbp1, Gm40841, Zfp385a, Fam110b, Gm28175, Daam1, Pcca, Gm13483, Sema3a, Extl2, Fez1, 4930570B17Rik, Gm16083, Lage3, Amotl1, Spcs1, Ndufa12, Spats2l, Lurap1l, Coprs, Klhl14, Tbc1d30, GM26905, Ptchd1as, Nrip1,
Ell2, Elapor2, Gemin7, Tmem126a, 9630002D21Rik, Vegfb, Park7

Down-regulated or lower (9):
- Pde1a (phosphodiesterase 1A, calmodulin-dependent)
- Gabra2 (gamma-aminobutyric acid type A receptor subunit alpha 2)
- Entrep2 (endosomal transmembrane epsin interactor 2)
- Sox6 (SRY (sex determining region Y)-box 6)
- Fam81a (family with sequence similarity 81, member A)
- Ntrk3 (neurotrophic tyrosine kinase, receptor, type 3)
- Unc5c (unc-5 netrin receptor C)
- Cadm1 (cell adhesion molecule 1)
- Baiap2 (brain-specific angiogenesis inhibitor 1-associated protein 2)
